Early-born neuron, Embryonic heart
Mus musculus, CellMarker 2.0

Papers: Temporal patterning of apical progenitors and their daughter neurons in the developing neocortex. Science (New York, N.Y.) 2019 (PMID 31073041)
Tissue: Embryonic heart
Condition: normal

Marker genes (1):
- Bcl11b (B cell leukemia/lymphoma 11B): experiment (PMID 31073041)
